tetrahydrobiopterin biosynthetic process
Candida albicans SC5314, Gene Ontology annotations

The chemical reactions and pathways resulting in the formation of tetrahydrobiopterin, the reduced form of biopterin (2-amino-4-hydroxy-6-(1,2-dihydroxypropyl)-pteridine). It functions as a hydroxylation coenzyme, e.g. in the conversion of phenylalanine to tyrosine.

Identifier: GO:0006729
Synonyms: 5,6,7,8-tetrahydrobiopterin biosynthetic process; tetrahydrobiopterin anabolism; tetrahydrobiopterin biosynthesis; tetrahydrobiopterin formation; tetrahydrobiopterin synthesis
Parent terms: is a diol biosynthetic process; is a pteridine-containing compound biosynthetic process; is a tetrahydrobiopterin metabolic process
Aspect: biological process
Evidence codes: IBA biological aspect of ancestor; IEA electronic annotation

Genes annotated directly (2):
- PHHB (4a-hydroxytetrahydrobiopterin dehydratase): acts upstream of or within, IEA
- CAALFM_C504720CA (GTP cyclohydrolase I): involved in, IBA
